# steroid hydroxylase activity

Organism: Xenopus tropicalis
Source: Gene Ontology annotations
Aspect: molecular function
Evidence codes: IBA biological aspect of ancestor

Catalysis of the formation of a hydroxyl group on a steroid by incorporation of oxygen from O2.

Genes annotated directly: enables, IBA (11):
- cyp7b1 (cytochrome P450 family 7 subfamily B member 1)
- cyp39a1 (cytochrome P450 family 39 subfamily A member 1)
- cyp3a5 (cytochrome P450 family 3 subfamily A member 5)
- cyp3a4 (cytochrome P450 family 3 subfamily A member 4, gene 1)
- LOC100487054 (cytochrome P450 3A29)
- tbxas1 (thromboxane A synthase 1)
- LOC100487846 (cytochrome P450 3A8)
- LOC100497425 (cholesterol 25-hydroxylase-like protein 1, member 2)
- cyp2u1 (cytochrome P450 family 2 subfamily U member 1)
- LOC100497262 (cholesterol 25-hydroxylase-like protein 1, member 1)
- cyp3a4.2 (cytochrome P450 family 3 subfamily A member 4, gene 2)

Further genes annotated to more specific terms (13):
ch25h cyp11a1 cyp11b1 cyp17a1 cyp1a1 cyp1b1 cyp1c1 cyp1d1 cyp21a2 cyp2r1 cyp7a1 cyp8b1 cyp8b1.2

Identifier: GO:0008395
Synonyms: steroid monooxygenase activity
Parent terms: is a monooxygenase activity
Child terms with annotated genes: cholesterol 25-hydroxylase activity (1); steroid 11-beta-monooxygenase activity (1); steroid 17-alpha-monooxygenase activity (6); steroid 21-monooxygenase activity (1); cholesterol monooxygenase (side-chain-cleaving) activity (1); steroid 7-alpha-hydroxylase activity (1); sterol 12-alpha-hydroxylase activity (2); vitamin D 25-hydroxylase activity (1); testosterone 6-beta-hydroxylase activity (1)
